PMC7561492-mmc2.xlsx-P53 UT ENDO 48 Vs P53 MMS END-gene Id TP53
Homo sapiens, Enrichr library Rummagene transcription factors

Study: PMC7561492
Set type: gene sets mined from supplementary tables of open-access papers
Resource: https://rummagene.com/

Genes (39):
ADCY8, ADM2, AFAP1L1, ALG13, ANKRD1, ARHGAP9, ASH1L, BBC3, CCKBR, DDIT4, DGAT1, DIO3, DKK1, DPF1, EPDR1, FAM111A, FAM13C, FKBP7, IGFBP3, ITGA4, LEFTY1, MFSD2A, MYL7, NFKBIZ, PDCD5,
PHOSPHO1, PPP1R1C, PYROXD2, RAMP2, SMARCA2, STYK1, SVIP, TBL1XR1, TMEM42, TNFRSF11B, TOMM40L, TRIM11, UBE3D, UNC13D
